Disease: Skeletal muscle hypertrophy
Species: Homo sapiens
Database: DisGeNET, all sources
UMLS: C2265792
Class: Organ or Tissue Function

Score 0.1 to 0.3 (21):
- CAV1 (caveolin 1)
- CAV3 (caveolin 3)
- CLCN1 (chloride voltage-gated channel 1)
- FKTN (fukutin)
- FOS (Fos proto-oncogene, AP-1 transcription factor subunit)
- MSTN (myostatin)
- HSPG2 (heparan sulfate proteoglycan 2)
- LMNA (lamin A/C)
- SMAD4 (SMAD family member 4)
- MPZ (myelin protein zero)
- PLIN1 (perilipin 1)
- PPARG (peroxisome proliferator activated receptor gamma)
- PRPS1 (phosphoribosyl pyrophosphate synthetase 1)
- SCN4A (sodium voltage-gated channel alpha subunit 4)
- SHOX (SHOX homeobox)
- AGPAT2 (1-acylglycerol-3-phosphate O-acyltransferase 2)
- POLR3A (RNA polymerase III subunit A)
- BSCL2 (BSCL2 lipid droplet biogenesis associated, seipin)
- POMT2 (protein O-mannosyltransferase 2)
- POMGNT1 (protein O-linked mannose N-acetylglucosaminyltransferase 1 (beta 1,2-))
- CAVIN1 (caveolae associated protein 1)
